Organism: Homo sapiens
Source: miEAA, GO Annotations indirect mature

microRNAs (19):
hsa-miR-193a-3p hsa-miR-193b-3p hsa-miR-210-3p hsa-miR-330-3p hsa-miR-3622b-5p hsa-miR-375-3p hsa-miR-4279 hsa-miR-4453 hsa-miR-4538 hsa-miR-4661-5p hsa-miR-4704-5p hsa-miR-4720-5p hsa-miR-4799-3p hsa-miR-5588-5p hsa-miR-598-3p hsa-miR-629-3p hsa-miR-6508-5p hsa-miR-8067 hsa-miR-892b

microRNA set: peptidase activator activity involved in apoptotic process (GO:0016505)
